Organism: Danio rerio
Source: FishEnrichr library GO Biological Process GeneRIF Predicted zscore
Set type: genes predicted for the term from their co-expression with genes already linked to it

Genes (75):
gcgrb, msi2b, celf2, atp6v0cb, ly86, mul2, kif5aa, spred2b, ndr2, LOC100149700, cyp21a2, nsmfb, pth1b, hdac9b, scube1, asic1a, mapk8b, hsp90aa1.2, mboat4, aicda, reep6, cxcl11.8, pax3b, mpi, fosab,
hcrt, stmn4, atp6v1b2b, dner, nr5a1a, tcf7l2, avpr1ab, tmem41b, pou4f2, asic2, fgf23, per2, elovl5, mtf1, nr4a3, spon1b, sim1a, zic1, draxina, irx3b, sox17, elovl4a, sema6a, twsg1a, cyp19a1a,
slit2, pth4, gpr151, npas4l, plekha7a, sulf2b, olfm1b, hsp70.3, plxna3, kcnj13, atp6v1h, gdnfa, nsfa, zic2a, cxcr2, fgf1a, slc4a1b, pcdh15a, slit1a, kctd12.1, ifng1r, npas4a, zic3, foxo6a, pcdh17

Gene set: cAMP biosynthetic process (GO:0006171)
